Organism: Homo sapiens
Source: Harmonizome dataset PFOCR Pathway Figure Associations 2024
Set type: pathway
Association: protein-pathway associations extracted from figures in published literature
Measurement: association by literature curation

Genes (9):
CCL11 CCL17 CCL19 CCL20 CCL21 CCL25 CCL26 CCL27 TNF

Set: PMC10892479__F4
Cytokine storm induced by SARS-CoV-2 proteins (ORF7a, ORF3A, M, and N proteins) mediated by the activation of NF-kB (Pathway Figure Optical Character Recognition, )
Study: PMC10892479
Link: https://pfocr.wikipathways.org/figures/PMC10892479__F4.html
